CHAF1A (chromatin assembly factor 1 subunit A)
Homo sapiens, ChIP-Atlas target genes

Method: ChIP-seq peaks within 1 kb of the transcription start site, averaged over public experiments; at most 1,000 genes are listed

Genes ranked by mean peak score (1000):
MRPL34, MTRNR2L2, MTRNR2L8, RGPD2, RGPD1, KRTAP16-1, KMT2A, EEF1A1, RNF149, CCNT1, ADORA2A, ODC1, RIMBP3C, RIMBP3B, SMARCD2, PPP6R1, MTRNR2L9, RIMBP3, PRKCB, F2RL3, ARSG, GBA1, H4C12, WDR74, EPS15,
NDUFS7, NSFL1C, ZBTB4, POLR2A, NPAS4, TDRD7, DPP9, CEBPA, CALM1, USP3, CBFA2T3, SIRT4, DEF6, DENND4B, H4C11, UBE2S, NDRG1, KANSL3, WWOX, POLR3E, ILF2, DPY19L4, MKNK2, FAM53C, CDC25C,
GTF2H2C, GTF2H2, POLG, NCOA7, SCRIB, CITED2, ZNF341, CCDC88A, GPR137, MED23, GTF3C3, MAP3K8, TRPM2, ZNF76, KHK, H4C15, H4C14, NUF2, TTI2, TJP3, DGAT1, PSMF1, UPF3A, TAF4, HNRNPA2B1,
CBX3, SRSF7, JRK, RAB14, GSN, HSPA6, ANKRD33B, H4C3, TLR9, SSBP2, SERPINI1, PDCD10, METTL26, EIF2D, INO80C, SLC9D1, DCUN1D2, HNRNPH1, VPS37D, PAFAH2, NBN, H4C4, CAPS2, POFUT3, GTF2H2C_2,
GCLC, MED4, TYROBP, SRSF3, RPS20, PAXBP1, MAF1, ZNF839, NOTCH2NLC, RPL10A, INTS12, H2BC5, H1-4, GSTCD, KDSR, BAD, CCAR2, VPS28, TMEM65, C12orf57, PABPC1, TRAPPC9, ID2, INTS10, H1-2,
SCAMP1, POLDIP3, LTA4H, SLC39A10, TIA1, LNPEP, ISG20, KDM3B, NUDT15, H3C15, H3C14, ANTKMT, IQGAP2, TOB1, RPL3, ADNP, MTDH, BRF2, DCAF10, PEX3, KMT2C, INKA2, DDX20, ADAT2, XPO7,
RPS12, JUNB, FRG1, FAM227B, DTWD1, PRDX1, MRPS31, FUS, H2AC19, H2AC18, GNB2, PIP4P2, NME1-NME2, NME1, SLC67A1, CSRNP2, SCAF8, MEMO1, PABPC4, H2BC12, H2AC12, MTF2, GSTA4, COXFA4, ANKRD31,
PRICKLE4, FRS3, NXF1, SACM1L, ADPRS, ZMIZ1, ERLIN2, MLLT1, CNOT3, DNAJB1, VPS13D, TRAF7, ZNF609, TATDN3, NSL1, NCDN, KIAA0319L, GOLGA7, EIF4G2, UBC, H2BC4, H2AC6, MYBPH, ARL6IP1, DFFB,
CEP104, ARID1A, SYCE2, HSP90AB1, ADGRL1, RBIS, PRND, CDK5RAP1, AMD1, TTLL4, RPL12, LRSAM1, FSCN1, RSRP1, VPS36, RBL1, PPARD, DAGLA, ZNF391, TRAM1, ITGA4, SNAI1, H2AX, CDK12, MRPS28,
ATP11A, PPCDC, NCF4, ABHD12, KCNJ2, H4C1, H3C1, TMEM68, TGS1, SRSF6, MICU2, KAT6A, INSR, H3C2, BRD2, ANPEP, EIF3E, AARS2, EPC2, TMEM242, MAFA, CIRBP, GZF1, TUT7, STX18,
CENPB, CDC25B, TRPV3, RAB4B, MAK16, FOXN2, NCBP3, KLLN, THEM6, CPSF1, WWP1, SARAF, LCE3A, KRTAP5-9, H4C8, SPIDR, PLEKHM3, INTS6, H2BC11, H2AC11, HNRNPAB, GTF2A1, DMAP1, BEND3, SF3A3,
PHF11, OXR1, TRIM28, SNAP25, ING1, CDYL, KNL1, C5orf24, LAMP1, SPTAN1, SH3GL1, RAB11A, HTR5A, FTL, CLTB, ZNF77, SRRM3, NOXA1, TNFAIP3, SYT7, SNX18, SLC33A2, TOP3B, SH3BP2, FAM86B2,
MAT2A, FRMPD1, PXK, PDE7A, MYLIP, FRA10AC1, BTG1, TM7SF2, AP2A2, AFF1, SRSF2, POR, MFSD11, CTNNB1, ZNFX1, LRRC1, GABARAP, ANO10, ABHD5, ZNF143, TMEM184A, P4HA1, CPQ, CPLX2, EIF4A2,
TCF3, NDUFAF3, MED16, FMNL3, DALRD3, NUMBL, OCSTAMP, GLI4, WDFY1, IPO4, BCAR3, POLR2J3, EEF2, PSMD9, HPD, GTF2H4, GFUS, RPL5, NOTCH2NLB, H2BC21, H2AC21, H2AC20, H2AC16, H1-5, DRAP1,
C11orf68, TOR1AIP1, RMND1, NOTCH1, JUND, H2BC8, H2AC8, DCPH1, ZNF558, FAM86B1, PPEF1, PLEKHG2, ARHGAP22, VARS1, PARP2, DCP1A, USPL1, HMGB1, DNAJA1, DCT, APTX, UXS1, TUBA1C, TTC7A, MCFD2,
ZNF554, LRP12, ASF1A, VIRMA, SSBP1, MNT, COL1A1, FADD, EBAG9, SEC22B, PUF60, KIF16B, NRTN, MTRNR2L10, IQSEC3, HNRNPA1L2, HINT3, ZBTB2, RPL8, RASSF2, MAML3, OLFM2, BAIAP2, ZNF236, NAPA,
DMTF1, NUDT3, FOXP1, TMEM259, PLEC, MRPL40, HIRA, E2F6, DNAJB4, CLIC4, PGAM1, NDUFAF6, SKP1, OSBPL1A, NOTCH2NLA, COMMD2, CDC73, PDK1, CFL1, CALR, APBB1IP, PARP1, GINS4, DNAJC11, KDM4B,
H3-3B, SPRED2, ZCWPW1, MOB4, MEPCE, AMDHD2, PRMT5, DUS1L, RHOF, MYC, HERPUD1, MTRFR, ZNF555, TRAPPC5, TMEM121B, IMPDH2, ZNF395, NCOA5, H3C7, H2BC9, FOXJ3, TMEM70, MARCHF7, ZC3H12A, SQSTM1,
OAZ1, CDK5RAP3, GPAA1, TCTN3, R3HCC1, H1-10, ACTR3, TXNIP, RPS7, ARRDC3, VPS26C, POLB, P4HB, FKBP5, RBM17, TUBB4B, SMIM8, PLEKHA8, MTFR1, DDX1, INTS15, ZNF7, SLC35E2B, RIPK1, RBBP5,
CHRNA3, WRNIP1, NSUN4, MRPL44, ZCCHC4, ZBTB37, IMPA2, HPCAL1, ADCK5, XKR9, MRPS18B, LACTB2, IDH2, GADD45B, PRSS27, RSAD1, KCNH1, VSIR, KDM4A, SLC39A3, PPIL4, FPGS, EIF1, FAM120B, CCNC,
TRAF4, TM7SF3, ZZZ3, TRIM25, SCAMP3, PPP5D1P, HEXIM1, ERI1, CYC1, CALM3, TAP2, SLAIN2, RHBDD3, PRRC2B, NCAM2, GORASP2, EWSR1, TXLNA, SRF, PPP1CB, GEMIN7, CLYBL, ABCA3, MORC3, MIDN,
KCTD18, FOXK2, SPG11, RPL13A, PLCH2, LRRC59, DGKZ, CFAP410, YJU2, RBM12B, PRRC2A, PCM1, KCNN3, DHX8, TPI1, KMT2D, GSK3B, SGK3, RPS27, PSME4, NOTCH2, KAZALD1, SLX9, CA2, AKIRIN2,
ACYP2, TFPT, STXBP3, SEC14L1, PRPF31, NFKBIA, LATS1, H2AC4, GGH, UBB, GATAD2A, ZHX1-C8orf76, ZHX1, RAD23A, NOC3L, JPT1, FAM163B, ZNF451, TUBA1B, TEFM, SOCS1, ITGA6, GALK2, COPS2, ZNF384,
SDE2, LYN, LAPTM4B, IBA57, DNPEP, BACC1, BACH1, AMZ2, PPDPF, NSA2, MCTP1, GPAT4, GFM2, DDX5, CEP131, SLC20A1, TSN, PTPN2, CYCS, COX20, CEBPD, SMURF2, NEU1, ALOXE3, SGF29,
RPLP0, RNF220, RABGGTB, CSKMT, C11orf98, ZNF706, SLC35B2, SIGLEC6, RGL2, CLN5, ZNF627, TRPC4AP, TMEM230, SPRYD7, RAB37, FLT3, ANKRD10, POLR3H, PNRC1, HOOK2, HMGB2, CRKL, RCOR3, PRDM1, BSG,
SPATC1L, SLC25A23, POLR2J2, PCID2, MYCBP2, MRPL21, IQCH, IGHMBP2, FAM133B, DDX60L, CUL4A, HAPSTR1, ARHGAP45, ANKRD18B, AAGAB, FOS, ANKRD39, ACSF3, UTP4, TMEM170B, NR3C1, INPP5E, EFR3A, DERPC, CTSB,
CHTF8, ZSWIM9, STAG1, MRPL38, LIG1, JADE1, DDIT4, CNEP1R1, C8orf76, AP3S2, SLC35E2A, QKI, C19orf48P, RPS19, REPIN1, OGT, TIGD6, SLC66A3, SLC39A13, RAPGEF6, MTRES1, HMGXB3, SIRAL2, FAAH, BMS1,
ARHGAP39, TMEM175, TEAD3, RNPS1, RNF125, PDE8A, GLUL, GAK, DPYSL2, CYRIB, BSDC1, ARHGEF18, SNRPB2, PLAGL1, PIEZO1, MTBP, MRPL13, LENG8, CISD3, TBCB, POLR2I, PAPSS1, H4C5, H2BC13, H2AC13,
GPN2, COG3, ZFYVE9, WDR36, SNTB1, SIX5, SERTAD1, RRP9, RPL24, POLI, PARP3, EIF4A1, AP4E1, TMEM41A, TARS3, RWDD3, PHLDA1, NCLN, KLF6, GPT2, ATF4, WIZ, USE1, TRMO, TOB2,
SLC1A5, ING2, FLCN, DNAJB2, CBLL1, ZNF721, ZNF337, ZFP36L2, TSFM, SARS2, PIGG, MRPS12, CAMTA1, TNFRSF21, HINT1, H3C12, TRNAU1AP, SPART, SMCHD1, SLC38A2, PPP1R37, MYBBP1A, LSM14A, INTS6L, BCAS4,
BAG2, ARHGAP35, ZNF653, ZBTB45, VAMP1, TNFSF9, TGFBR2, PYCR3, POMZP3, VTA1, TIPARP, STT3B, NMBR, MAP3K5, KXD1, IRF8, H2BC18, EML2, CSPP1, BRK1, BBS10, ANGEL1, ZNF517, TAF1C, SCRT1,
PGS1, NELFB, ETV5, CRLS1, CCDC59, WDTC1, SERPINB1, METTL25B, RPL28, RIPK2, NUP62, ISG20L2, IL4I1, HDAC4, H4C2, GARS1, DHRS3, C1QTNF6, BFAR, ATF5, ZNF696, SAP18, EHD1, DNAJC9, DDX46,
SUPT3H, SESN1, RNFT1, PFKFB3, IGF1R, FNTA, DPP8, CEP57L1, ANKRD13D, POLL, JMJD8, ITFG2, DPCD, CALM2, AZU1, PDF, CD83, C15orf61, AGO2, THAP1, MRPS14, CFAP418, ASB6, SLC25A12, RNF139,
NCALD, DUSP2, DNMT3A, AMACR, ZNF770, SPPL2A, SCAND1, QSOX2, NSMAF, CNNM4, CACYBP, ARSB, USP15, SERINC5, PSTK, DTWD2, ACTB, WDR24, PDXK, MARCHF6, KMT5B, IDUA, GTF2B, GPATCH1, EPM2A,
YTHDF2, UBE2L5, SDCBP, PPP4R3A, LSG1, IARS2, EP400, ZSWIM6, ZSCAN12, ZNF846, PRDM8, PPP3CC, PPP2R1A, MITD1, KEAP1, ATXN2L, UBE2D3, UBE2B, TPD52, TAF10, TACC1, STAU2, RTEL1, PRRG2, PRKCE,
POLR3B, NOSIP, ICAM1, H3C11, COPS7B, CHST11, CDKL3, C8orf82, ARL14EP, RRS1, PRKAB2, NUP54, MAPK1IP1L, IFRD1, IER5L, HSP90AA1, H3C13, CHD1L, CCDC7, TRIP4, STOML1, SLC44A1, SGK1, KMT2E, ELL,
DDIT3, SRXN1, SDHAF1, PDP1, MAN2C1, GGNBP2, CUL9, BPNT1, ARFGEF1, TIGD5, SKA3, PPP1R3B, MRPL57, LARS2, KLF7, KIF22, H4C9, EEF1D, DUSP6, COTL1, TRIB1, SNX15, RNASEH2B, PHIP, NOL11,
MTFR2, DDX17, CCNI, ZNF446, VRK2, SRGAP1, PACSIN2, FASN, EIF3D, DRG1, DAZAP1, C16orf95, ZBTB40, VDAC3, TPT1, TBL3, RPL30, PPP2R3B, HLA-A, H2BC15, H2AC15, GTF3C6, FBXL4, DICER1, DCLRE1B,
D2HGDH, AURKAIP1, AP4B1, ADAR, ZC3H6, XKR7, TMEM222, TGOLN2, PRKDC, PHB2, PDSS2, OARD1, NUDCD1, NFYA, MCM4, DIDO1, CUL7, CCDC97, ATF3, VPS52, TET2, SFT2D3, RPS18, RING1, PCIF1,
MDC1, FAM174C, BNIP1, USF3, REV3L, PLK2, NFKB1, KLF16, HNRNPL, GTF2A2, CYP1B1, AUNIP, ARFGAP2, VGLL4, TMEM71, TAF8, SYNCRIP, PTBP1, PHF20L1, PDS5A, H1-3, DNAJC3, YTHDF3, WDR82, TBPL1
